Gene set: rapgef2
Organism: Homo sapiens
Source: Harmonizome dataset GeneRIF Biological Term Annotations
Set type: biological term
Association: gene-biological term associations from literature-supported statements describing functions of genes
Measurement: association by literature curation
Rap guanine nucleotide exchange factor (GEF) 2. Members of the RAS (see HRAS; MIM 190020) subfamily of GTPases function in signal transduction as GTP/GDP-regulated switches that cycle between inactive GDP- and active GTP-bound states. Guanine nucleotide exchange factors (GEFs), such as RAPGEF2, serve as RAS activators by promoting acquisition of GTP to maintain the active GTP-bound state and are the key link between cell surface receptors and RAS activation (Rebhun et al., 2000 [PubMed 10934204]).[supplied by OMIM, Mar 2008] (NCBI Entrez Gene Database, 9693)

Genes (4):
- FBXW11 (F-box and WD repeat domain containing 11)
- MSRB3 (methionine sulfoxide reductase B3)
- NFIX (nuclear factor I X)
- RAPGEF2 (Rap guanine nucleotide exchange factor 2)
